2'-deoxyribonucleoside catabolic process
Bos taurus, Gene Ontology annotations

The chemical reactions and pathways resulting in the breakdown of any one of a family of organic molecules consisting of a purine or pyrimidine base covalently bonded to a sugar deoxyribose (a deoxyribonucleoside).

Identifier: GO:0046121
Synonyms: deoxyribonucleoside breakdown; deoxyribonucleoside catabolic process; deoxyribonucleoside catabolism; deoxyribonucleoside degradation
Parent terms: is a 2'-deoxyribonucleoside metabolic process; is a nucleoside catabolic process
Child terms with annotated genes: deoxyinosine catabolic process (3); deoxyadenosine catabolic process (1); deoxyguanosine catabolic process (4)
Aspect: biological process
Evidence codes: IBA biological aspect of ancestor; IEA electronic annotation

Genes annotated directly (1):
- DERA (deoxyribose-phosphate aldolase): involved in, IBA; IEA

Further genes annotated to more specific terms (4):
- GDA (guanine deaminase)
- LOC790312 (purine nucleoside phosphorylase)
- PNP (purine nucleoside phosphorylase)
- URAD (ureidoimidazoline (2-oxo-4-hydroxy-4-carboxy-5-) decarboxylase)
